Organism: Rattus norvegicus
Source: Alliance of Genome Resources disease annotations
Evidence codes: IEA electronic annotation

Associated genes (3):
- Slc19a2 (solute carrier family 19 member 2): implicated via orthology, IEA based on SLC19A2 (Hsa), Slc19a2 (Mmu), folt-2 (Cel)
- Slc19a3 (solute carrier family 19 member 3): implicated via orthology, IEA based on folt-2 (Cel)
- Slc19a1 (solute carrier family 19 member 1): implicated via orthology, IEA based on folt-2 (Cel)

Disease: thiamine-responsive megaloblastic anemia syndrome
A syndrome that is characterized by megaloblastic anemia, non-type I diabetes mellitus, and sensorineural deafness where the anemia and sometimes diabetes is repsonsive to high doses of thiamine, and that has material basis in homozygous mutation in the solute carrier family 19 member 2 (SLC19A2) gene on chromosome 1q24.
Identifier: DOID:0090117
Synonyms: Abboud syndrome; Rogers syndrome; SLC19A2-RELATED CONDITION; thiamine metabolism dysfunction syndrome 1; thiamine metabolism dysfunction syndrome 1 (megaloblastic anemia, diabetes mellitus, and deafness type); thiamine-responsive anaemia syndrome
Parent terms: is a autosomal recessive disease; is a thiamine deficiency disease; is a sensorineural hearing loss; is a megaloblastic anemia; is a syndrome; is a diabetes mellitus
